# increased osteoblast proliferation

Organism: Mus musculus
Source: Mouse Genome Informatics, Mammalian Phenotype annotations of single-gene genotypes

increase in the expansion rate of osteoblasts by cell division; osteoblasts are skeletogenic cells that secrete osteoid, are capable of producing mineralized (hydroxyapatite) matrix, are located adjacent to or within osteoid tissue, and arise from the transformation of a preosteoblast cell

Genes whose perturbation gives this phenotype (7):
- Runx2 (runt related transcription factor 2): Runx2<tm1Jals>/Runx2<tm1Jals> PMID:19028669
- Axin2 (axin 2): Axin2<tm1Wbm>/Axin2<tm1Wbm> PMID:15790973
- Htr1b (5-hydroxytryptamine (serotonin) receptor 1B): Htr1b<tm1Rhn>/Htr1b<tm1Rhn> PMID:19041748
- Sostdc1 (sclerostin domain containing 1): Sostdc1<tm1Snd>/Sostdc1<tm1Snd> PMID:24789067
- Mir185 (microRNA 185): Mir185<em1Smoc>/Mir185<em1Smoc> PMID:30787286
- Fgfr1 (fibroblast growth factor receptor 1): Fgfr1<tm2.1Cxd>/Fgfr1<+> PMID:10942429
- Notch3 (notch 3): Notch3<em1Ecan>/Notch3<+> PMID:30042232

Identifier: MP:0030438
Parent terms: is a increased cell proliferation; is a abnormal osteoblast proliferation
